GO term: oxidoreductase activity, acting on the aldehyde or oxo group of donors
Species: Escherichia coli K-12
Database: Gene Ontology annotations
Description: Catalysis of an oxidation-reduction (redox) reaction in which an aldehyde or ketone (oxo) group acts as a hydrogen or electron donor and reduces a hydrogen or electron acceptor.
Identifier: GO:0016903
Parent terms: is a oxidoreductase activity
Child terms with annotated genes: oxidoreductase activity, acting on the aldehyde or oxo group of donors, NAD or NADP as acceptor (24); oxidoreductase activity, acting on the aldehyde or oxo group of donors, disulfide as acceptor (2); oxidoreductase activity, acting on the aldehyde or oxo group of donors, iron-sulfur protein as acceptor (2); carboxylate reductase activity (3); oxidoreductase activity, acting on the aldehyde or oxo group of donors, with a quinone or similar compound as acceptor (1)
Aspect: molecular function
Evidence codes: IBA biological aspect of ancestor; IDA direct assay; IEA electronic annotation; IMP mutant phenotype

Genes annotated directly (7):
- paoA (aldehyde dehydrogenase, Fe-S subunit): enables, IDA PMID:19368556; IMP PMID:19368556; IBA
- paoC (aldehyde dehydrogenase, molybdenum cofactor-binding subunit): enables, IDA PMID:19368556
- ygfM (putative oxidoreductase): enables, IBA
- paoB (aldehyde dehydrogenase, FAD-binding Fe-S subunit): enables, IDA PMID:19368556; IBA
- xdhB (putative xanthine dehydrogenase FAD-binding subunit XdhB): enables, IBA
- fdhF (formate dehydrogenase H): enables, IDA PMID:2211698
- ydbK (putative pyruvate-flavodoxin oxidoreductase): enables, IEA

Further genes annotated to more specific terms (28):
- asd (aspartate-semialdehyde dehydrogenase)
- mhpF (acetaldehyde dehydrogenase (acetylating) MhpF)
- aceE (pyruvate dehydrogenase E1 component)
- gabD (succinate-semialdehyde dehydrogenase (NADP(+)) GabD)
- patD (gamma-aminobutyraldehyde dehydrogenase)
- yfdG (putative bactoprenol-linked glucose translocase)
- proA (glutamate-5-semialdehyde dehydrogenase)
- epd (D-erythrose-4-phosphate dehydrogenase)
- sucA (subunit of E1(0) component of 2-oxoglutarate dehydrogenase)
- betA (choline dehydrogenase)
- eutE (acetaldehyde dehydrogenase (acetylating) EutE)
- feaB (phenylacetaldehyde dehydrogenase)
- gapA (glyceraldehyde-3-phosphate dehydrogenase A)
- poxB (pyruvate oxidase)
- usg (putative semialdehyde dehydrogenase Usg)
- aldB (aldehyde dehydrogenase B)
- ydhV (putative oxidoreductase YdhV)
- argC (N-acetylglutamylphosphate reductase)
- betB (betaine aldehyde dehydrogenase)
- sad (succinate semialdehyde dehydrogenase (NAD(P)(+)) Sad)
- putA (fused DNA-binding transcriptional repressor/proline dehydrogenase/1-pyrroline-5-carboxylate dehydrogenase PutA)
- adhE (fused acetaldehyde-CoA dehydrogenase and Fe-dependent alcohol dehydrogenasealdehyde/alcohol dehydrogenase AdhE)
- yraR (putative nucleoside-diphosphate-sugar epimerase)
- hemA (glutamyl-tRNA reductase)
- puuC (gamma-glutamyl-gamma-aminobutyraldehyde dehydrogenase)
- aldA (aldehyde dehydrogenase A)
- yeeZ (putative epimerase YeeZ)
- astD (aldehyde dehydrogenase)
